# plasminogen deficiency type I

Organism: Xenopus tropicalis
Source: Alliance of Genome Resources disease annotations
Evidence codes: IEA electronic annotation

A syndrome characterized by decreased serum plasminogen activity, decreased plasminogen antigen levels, and chronic mucosal pseudomembranous lesions typically manifesting as ligneous conjunctivitis that has material basis in homozygous or compound heterozygous mutation in PLG on chromosome 6q26.

Associated genes (1):
- plg (plasminogen): implicated via orthology, IEA based on PLG (Hsa)

Identifier: DOID:0111592
Synonyms: plasminogen deficiency, type 1
Parent terms: is a autosomal recessive disease; is a syndrome; is a conjunctivitis; is a Genetic Skin Diseases
